Organism: Aspergillus nidulans FGSC A4
Source: Gene Ontology annotations
Aspect: molecular function
Evidence codes: IBA biological aspect of ancestor; IEA electronic annotation

Genes annotated directly (8):
- ANIA_00305 (snoRNA-binding rRNA-processing protein DIP2): enables, IEA
- ANIA_01319 (uncharacterized protein): enables, IEA
- ANIA_02147 (protein rrp5): enables, IBA; IEA
- ANIA_04456 (ribosomal RNA-processing protein RRP9): enables, IBA; IEA
- ANIA_04460 (U3 snoRNA-associated protein UTP13): enables, IBA
- ANIA_05010 (snoRNA-binding rRNA-processing protein UTP6): enables, IBA
- ANIA_06334 (GTPase BMS1): enables, IEA
- utp25: enables, IBA; IEA

GO term: U3 snoRNA binding
Binding to a U3 small nucleolar RNA.
Identifier: GO:0034511
Parent terms: is a snoRNA binding
